KLF11 (KLF transcription factor 11) (part 1 of 5)
Homo sapiens, GTRD 20.06

Method: at least one ChIP-seq meta-cluster of the factor in the promoter, -1000 to +100 bp from the transcription start site

Bound genes (14217):
A1BG, A1BG-AS1, A2M, A2M-AS1, A4GALT, AAAS, AACS, AADACL2, AADACP1, AADAT, AAGAB, AAK1, AAMDC, AAMP, AANAT, AAR2, AARS1, AARS2, AASDH, AASDHPPT, AASS, AATBC, AATF, ABAT, ABCA1,
ABCA11P, ABCA15P, ABCA17P, ABCA3, ABCA4, ABCA6, ABCA7, ABCA8, ABCB10, ABCB6, ABCB8, ABCB9, ABCC1, ABCC10, ABCC13, ABCC3, ABCC4, ABCC5, ABCC6, ABCD1, ABCD2, ABCD3, ABCD4, ABCE1, ABCF1,
ABCF2, ABCF3, ABCG1, ABHD1, ABHD11, ABHD12, ABHD13, ABHD14A, ABHD14A-ACY1, ABHD14B, ABHD15, ABHD16A, ABHD17A, ABHD17B, ABHD18, ABHD2, ABHD3, ABHD4, ABHD5, ABHD6, ABHD8, ABI1, ABI2, ABI3BP, ABL1,
ABL2, ABLIM1, ABLIM2, ABLIM3, ABR, ABT1, ABTB1, ABTB2, ABTB3, AC000403.1, AC001226.1, AC002310.4, AC002456.1, AC002470.1, AC002511.1, AC003102.1, AC004054.1, AC004156.1, AC004233.1, AC004233.2, AC004771.3, AC004771.4, AC004825.2, AC004839.2, AC004854.2,
AC004875.1, AC004895.1, AC004908.2, AC005008.2, AC005162.2, AC005224.1, AC005253.1, AC005280.1, AC005332.4, AC005342.1, AC005379.1, AC005696.1, AC005759.1, AC005786.2, AC005920.1, AC005972.1, AC005972.3, AC006058.3, AC006238.1, AC006483.2, AC006504.7, AC007029.1, AC007250.1, AC007405.3, AC007637.1,
AC007663.3, AC007780.1, AC007834.1, AC007881.3, AC007950.2, AC007991.3, AC008063.2, AC008080.3, AC008115.1, AC008438.2, AC008443.4, AC008525.2, AC008572.1, AC008592.2, AC008608.2, AC008622.2, AC008686.1, AC008734.2, AC008735.2, AC008738.1, AC008750.5, AC008764.6, AC008897.2, AC008991.1, AC009097.4,
AC009126.1, AC009133.2, AC009133.4, AC009163.7, AC009262.1, AC009309.1, AC009403.2, AC009570.1, AC009812.1, AC009961.1, AC010271.2, AC010319.3, AC010320.1, AC010336.3, AC010487.3, AC010504.1, AC010654.1, AC010761.2, AC010761.5, AC010761.6, AC010913.1, AC010976.1, AC010997.3, AC010997.5, AC011005.4,
AC011442.1, AC011445.2, AC011466.1, AC011468.5, AC011481.1, AC011495.3, AC011498.1, AC011773.1, AC011815.1, AC012150.1, AC012313.7, AC012358.3, AC012368.1, AC012435.3, AC012485.1, AC012506.2, AC012615.1, AC012615.4, AC013356.2, AC013394.1, AC013546.1, AC013565.3, AC013726.1, AC015712.1, AC015726.1,
AC015726.2, AC015802.4, AC015813.4, AC015849.2, AC015912.3, AC016027.1, AC016257.1, AC016738.1, AC016773.1, AC017015.2, AC017083.1, AC018616.1, AC018653.1, AC018653.3, AC018926.2, AC019254.2, AC020558.1, AC020656.1, AC020765.2, AC020910.5, AC020922.4, AC020931.1, AC020978.4, AC021016.3, AC021242.3,
AC021594.2, AC022007.1, AC022098.4, AC022113.1, AC022146.2, AC022154.1, AC022164.1, AC022182.1, AC022364.1, AC022509.4, AC022613.2, AC022784.3, AC022784.6, AC022916.1, AC023509.3, AC023790.2, AC023794.6, AC024267.6, AC024575.1, AC024651.2, AC025048.1, AC025171.4, AC025262.1, AC025283.2, AC025287.2,
AC025580.3, AC026191.1, AC026202.2, AC026202.3, AC026316.2, AC026458.2, AC026471.1, AC026471.4, AC026471.5, AC026726.1, AC026770.1, AC027031.2, AC027045.2, AC027088.1, AC027307.1, AC027644.3, AC027682.4, AC027682.6, AC034102.3, AC034102.6, AC040977.1, AC044849.1, AC048341.2, AC051619.6, AC051619.8,
AC051649.1, AC053503.5, AC063962.1, AC064801.1, AC064807.3, AC064836.3, AC067930.1, AC067960.1, AC068418.1, AC068473.5, AC068675.1, AC068724.1, AC068831.6, AC069148.1, AC069185.1, AC069213.1, AC073050.1, AC073263.2, AC073508.3, AC073842.2, AC073896.4, AC073957.1, AC074011.1, AC074032.1, AC074050.2,
AC074135.1, AC074257.1, AC074286.1, AC074327.1, AC078846.1, AC079305.1, AC079305.3, AC079313.2, AC079336.1, AC079447.1, AC079610.1, AC079834.2, AC080013.5, AC083843.2, AC083880.1, AC084018.1, AC084018.2, AC084035.1, AC084125.1, AC084398.2, AC087164.1, AC087289.2, AC087392.5, AC087623.2, AC087752.3,
AC090115.1, AC090164.3, AC090360.1, AC090527.3, AC090607.5, AC090826.2, AC090922.1, AC090948.2, AC091045.1, AC091133.3, AC091212.1, AC091271.1, AC091564.6, AC091965.1, AC092119.2, AC092143.2, AC092171.4, AC092279.1, AC092675.2, AC092720.1, AC092944.1, AC093152.1, AC093249.2, AC093503.1, AC093512.1,
AC093752.2, AC093904.1, AC096920.1, AC097358.2, AC097639.1, AC098850.2, AC098934.4, AC099343.2, AC099508.1, AC099524.1, AC099811.5, AC100778.3, AC100791.3, AC100835.1, AC103591.3, AC103702.1, AC103724.3, AC103925.1, AC103952.1, AC104123.1, AC104187.1, AC104389.5, AC104532.2, AC104564.5, AC104662.2,
AC105137.2, AC106028.2, AC106028.4, AC106795.3, AC108134.2, AC108142.1, AC110285.5, AC110285.6, AC110769.2, AC112220.2, AC112236.2, AC112907.1, AC112907.3, AC113189.1, AC114271.1, AC114489.1, AC114730.1, AC114803.1, AC114956.1, AC114956.3, AC115102.1, AC115618.1, AC116021.1, AC116025.2, AC116036.2,
AC116348.3, AC116351.2, AC117394.2, AC118553.1, AC118658.1, AC118754.2, AC120024.1, AC120498.9, AC121757.1, AC121761.2, AC123912.1, AC124066.1, AC125494.1, AC126755.3, AC126763.1, AC127002.2, AC127496.2, AC127496.3, AC128687.2, AC128709.1, AC130343.2, AC131235.3, AC132872.1, AC132872.2, AC133106.1,
AC133552.5, AC133919.2, AC134043.2, AC134312.6, AC134349.1, AC134682.1, AC134772.1, AC135048.3, AC135050.4, AC135050.5, AC135178.4, AC135371.1, AC136698.1, AC137590.2, AC137834.2, AC138207.4, AC138393.3, AC139149.1, AC144831.1, AC145124.1, AC145285.2, AC145285.3, AC145285.6, AC147067.1, AC211476.2,
AC233280.1, AC233992.3, AC242426.2, AC242426.3, AC243547.2, AC243571.2, AC243585.2, AC243829.1, AC245014.3, AC245140.2, AC254633.1, ACAA1, ACAA2, ACACA, ACACB, ACAD10, ACAD11, ACAD8, ACAD9, ACADM, ACADSB, ACADVL, ACAP1, ACAP2, ACAP3,
ACAT1, ACAT2, ACBD3, ACBD4, ACBD5, ACBD7, ACCS, ACD, ACER2, ACER3, ACHE, ACIN1, ACKR2, ACKR3, ACLY, ACO1, ACO2, ACOT1, ACOT11, ACOT13, ACOT6, ACOT7, ACOT8, ACOT9, ACOX1,
ACOX2, ACOX3, ACP1, ACP6, ACRBP, ACSF2, ACSL1, ACSL3, ACSL4, ACSL6, ACSM3, ACSS1, ACSS2, ACTA2, ACTA2-AS1, ACTB, ACTG1, ACTG1P25, ACTL6A, ACTL6B, ACTMAP, ACTN1, ACTN1-DT, ACTN2, ACTN3,
ACTN4, ACTR10, ACTR1A, ACTR1B, ACTR2, ACTR3, ACTR3B, ACTR5, ACTR6, ACTR8, ACVR1, ACVR1B, ACVR1C, ACVR2A, ACVR2B, ACVR2B-AS1, ACY1, ACYP1, ACYP2, AD000671.3, ADAM10, ADAM15, ADAM29, ADAM9, ADAMTS1,
ADAMTS10, ADAMTS15, ADAMTS17, ADAMTS3, ADAMTS6, ADAMTS7, ADAMTS9, ADAMTS9-AS2, ADAMTSL5, ADAP1, ADAP2, ADAR, ADARB1, ADAT1, ADAT2, ADAT3, ADCK5, ADCY1, ADCY3, ADCY5, ADCY6, ADCY6-DT, ADCY7, ADCY9, ADD1,
ADD3, ADD3-AS1, ADGB, ADGB-DT, ADGRA2, ADGRA3, ADGRB2, ADGRB3, ADGRE5, ADGRF3, ADGRG6, ADGRL1, ADGRL1-AS1, ADH1B, ADH5, ADH6, ADHFE1, ADI1, ADIPOQ, ADIPOR1, ADIPOR2, ADIRF, ADISSP, ADK, ADM,
ADNP, ADNP2, ADORA2A, ADORA2B, ADPGK, ADPGK-AS1, ADPRHL1, ADPRM, ADPRS, ADRA1A, ADRA1B, ADRA2A, ADRB1, ADRM1, ADSL, ADSS1, AEBP2, AEN, AF111167.1, AF129075.2, AF129408.1, AF131216.4, AF181450.1, AFAP1, AFDN,
AFF1, AFF4, AFF4-DT, AFG1L, AFG2A, AFG2B, AFG3L2, AFMID, AFP, AFTPH, AGAP1, AGAP2-AS1, AGAP3, AGBL2, AGBL3, AGBL5, AGBL5-AS1, AGFG1, AGFG2, AGGF1, AGL, AGMAT, AGO1, AGO2, AGO3,
AGPAT1, AGPAT2, AGPAT3, AGPAT4, AGPAT5, AGPS, AGPS-DT, AGRN, AGT, AGTPBP1, AGTR1, AGXT, AHCTF1, AHCY, AHCYL1, AHCYL2, AHDC1, AHI1, AHI1-DT, AHNAK, AHNAK2, AHR, AHRR, AHSA1, AIDA,
AIFM2, AIG1, AIMP1, AIMP2, AIP, AIRIM, AJM1, AJUBA, AK1, AK2, AK4, AK6, AK7, AK8, AK9, AKAIN1, AKAP1, AKAP1-DT, AKAP10, AKAP11, AKAP12, AKAP13, AKAP17A, AKAP2, AKAP5,
AKAP7, AKAP8, AKAP8L, AKAP9, AKIP1, AKIRIN1, AKIRIN2, AKNA, AKNAD1, AKR1A1, AKR1B1, AKR1C1, AKR1C2, AKR1C3, AKR1C8, AKR1D1, AKR1E2, AKT1, AKT1S1, AKT2, AKT3, AKTIP, AL008635.1, AL008718.2, AL009181.1,
AL020994.3, AL020996.1, AL020997.2, AL021391.1, AL021878.2, AL022157.1, AL022313.2, AL022315.1, AL022328.1, AL022724.2, AL023803.3, AL023806.1, AL023881.1, AL031275.1, AL031432.3, AL031665.2, AL031670.1, AL031848.2, AL033528.2, AL034428.1, AL034548.1, AL035420.3, AL049597.2, AL049780.2, AL049796.1,
AL050320.1, AL050403.2, AL078645.1, AL080276.2, AL096869.3, AL109614.1, AL109811.4, AL109945.1, AL109976.1, AL117332.1, AL117379.1, AL118505.1, AL118558.3, AL121761.1, AL121992.2, AL132711.1, AL132857.1, AL133215.1, AL133330.1, AL133346.1, AL133396.2, AL133410.1, AL133551.1, AL135905.1, AL135999.3,
AL136131.3, AL136141.1, AL136172.1, AL136301.1, AL136982.7, AL137009.1, AL137802.2, AL137856.1, AL138762.1, AL138767.1, AL138831.1, AL138831.2, AL138895.1, AL138966.2, AL138995.1, AL139035.1, AL139099.4, AL139286.2, AL139288.1, AL139316.1, AL139383.1, AL139384.2, AL139412.1, AL157400.3, AL157400.5,
AL157813.1, AL158151.3, AL158152.2, AL158817.1, AL158835.2, AL160291.1, AL160313.1, AL161756.1, AL161785.3, AL161937.1, AL162171.1, AL162231.2, AL162274.1, AL162311.3, AL162386.2, AL162412.1, AL162595.2, AL353708.3, AL353747.2, AL353801.3, AL353803.4, AL354919.2, AL355001.2, AL355482.1, AL355803.1,
AL355870.1, AL356441.1, AL356488.2, AL357314.1, AL358176.4, AL358472.4, AL358613.2, AL358933.1, AL359182.1, AL359232.1, AL359258.2, AL359397.1, AL359710.1, AL359878.1, AL359979.1, AL360012.1, AL360270.3, AL365295.1, AL365436.2, AL390760.1, AL391069.3, AL392046.1, AL392172.1, AL442128.2, AL445248.1,
AL449266.1, AL450992.1, AL451085.1, AL512604.3, AL512625.2, AL513320.1, AL590666.3, AL590714.1, AL590787.1, AL591222.1, AL591845.1, AL596094.1, AL627171.1, AL645608.1, AL645608.8, AL645939.4, AL662884.1, AL663074.1, AL672277.1, AL691403.2, AL691482.3, AL731577.2, ALAD, ALAS1, ALCAM,
ALDH16A1, ALDH18A1, ALDH1A2, ALDH1B1, ALDH1L1, ALDH1L1-AS1, ALDH1L1-AS2, ALDH1L2, ALDH2, ALDH3A2, ALDH3B1, ALDH3B2, ALDH4A1, ALDH5A1, ALDH6A1, ALDH7A1, ALDH9A1, ALDOA, ALDOC, ALG1, ALG10, ALG10B, ALG11, ALG12, ALG13,
ALG14, ALG2, ALG3, ALG5, ALG6, ALG8, ALG9, ALK, ALKBH2, ALKBH3, ALKBH4, ALKBH5, ALKBH6, ALKBH7, ALKBH8, ALMS1, ALOX12, ALOX12P2, ALOX5, ALOXE3, ALPK1, ALS2, ALS2CL, ALYREF, AMACR,
AMBP, AMD1, AMER1, AMER3, AMIGO1, AMIGO2, AMIGO3, AMN1, AMN1-AS1, AMOT, AMOTL1, AMOTL2, AMPD2, AMPD3, AMPH, AMZ1, AMZ2, AMZ2P1, ANAPC10, ANAPC11, ANAPC13, ANAPC15, ANAPC16, ANAPC2, ANAPC4,
ANAPC5, ANG, ANGEL1, ANGEL2, ANGPTL1, ANGPTL2, ANGPTL4, ANGPTL6, ANGPTL8, ANK3, ANKAR, ANKDD1A, ANKEF1, ANKFY1, ANKH, ANKHD1, ANKHD1-DT, ANKHD1-EIF4EBP3, ANKIB1, ANKLE2, ANKMY1, ANKMY2, ANKRA2, ANKRD10, ANKRD11,
ANKRD12, ANKRD13A, ANKRD13C, ANKRD16, ANKRD17, ANKRD17-DT, ANKRD20A5P, ANKRD23, ANKRD24, ANKRD26, ANKRD27, ANKRD28, ANKRD29, ANKRD31, ANKRD33B, ANKRD34A, ANKRD34C-AS1, ANKRD35, ANKRD36, ANKRD36B, ANKRD37, ANKRD39, ANKRD40, ANKRD44, ANKRD46,
ANKRD49, ANKRD50, ANKRD52, ANKRD53, ANKRD54, ANKRD7, ANKRD9, ANKS1A, ANKS1B, ANKS3, ANKS6, ANKUB1, ANKZF1, ANO10, ANO4, ANO6, ANO7, ANO8, ANOS1, ANP32A, ANP32B, ANP32E, ANTKMT, ANTXR1, ANTXR2,
ANXA1, ANXA11, ANXA2, ANXA2R, ANXA2R-AS1, ANXA4, ANXA5, ANXA6, ANXA7, AOC2, AOC3, AOPEP, AOX1, AOX2P, AP000347.2, AP000350.5, AP000355.1, AP000640.1, AP000692.2, AP000769.2, AP000777.1, AP000781.1, AP000785.1, AP000821.1, AP000892.1,
AP000894.4, AP000911.1, AP001062.2, AP001107.3, AP001107.5, AP001160.2, AP001160.3, AP001178.1, AP001267.1, AP001269.4, AP001363.2, AP001412.1, AP001432.1, AP001437.1, AP001453.1, AP001596.1, AP002478.2, AP002761.4, AP002770.1, AP003068.1, AP003119.3, AP003128.1, AP003306.1, AP003419.2, AP003419.3,
AP003680.1, AP004609.3, AP005264.1, AP005329.3, AP005432.2, AP006621.4, AP006623.1, AP1AR, AP1B1, AP1G2, AP1M1, AP1S1, AP1S2, AP2A1, AP2A2, AP2B1, AP2M1, AP2S1, AP3B1, AP3B2, AP3D1, AP3M1, AP3M2, AP3S1, AP3S2,
AP4B1, AP4M1, AP4S1, AP5B1, AP5M1, AP5Z1, APAF1, APBA1, APBB1IP, APBB2, APBB3, APC, APEH, APEX1, APEX2, APH1A, APH1B, API5, APIP, APLF, APLN, APLP1, APLP2, APMAP, APOA1,
APOA2, APOB, APOBEC3B, APOBEC3C, APOBEC3D, APOC2, APOC3, APOD, APOE, APOH, APOL3, APOL4, APOL6, APOLD1, APOM, APOO, APOOL, APP, APP-DT, APPL1, APPL2, APRT, APTR, APTX, AQP11,
AQP6, AQP7, AQP7B, AQR, AR, ARAF, ARAP1, ARB2A, ARC, ARCN1, AREG, AREL1, ARF3, ARF4, ARF5, ARF6, ARFGAP1, ARFGAP2, ARFGAP3, ARFGEF1, ARFGEF1-DT, ARFGEF2, ARFIP1, ARFIP2, ARFRP1,
ARG2, ARGLU1, ARHGAP1, ARHGAP10, ARHGAP11B-DT, ARHGAP12, ARHGAP17, ARHGAP18, ARHGAP19, ARHGAP19-SLIT1, ARHGAP20, ARHGAP21, ARHGAP22, ARHGAP23, ARHGAP26, ARHGAP28, ARHGAP29, ARHGAP29-AS1, ARHGAP31-AS1, ARHGAP32, ARHGAP33, ARHGAP4, ARHGAP40, ARHGAP45, ARHGAP5,
ARHGDIA, ARHGEF1, ARHGEF10, ARHGEF10L, ARHGEF12, ARHGEF16, ARHGEF17, ARHGEF17-AS1, ARHGEF18, ARHGEF19, ARHGEF2, ARHGEF2-AS2, ARHGEF25, ARHGEF26, ARHGEF26-AS1, ARHGEF3, ARHGEF37, ARHGEF39, ARHGEF7, ARHGEF9, ARID1A, ARID1B, ARID2, ARID3A, ARID3B,
ARID4A, ARID4B, ARID5A, ARIH1, ARIH2, ARK2N, ARL1, ARL10, ARL13B, ARL14EP, ARL15, ARL16, ARL17A, ARL17B, ARL2, ARL2-SNX15, ARL2BP, ARL3, ARL4A, ARL4C, ARL4D, ARL5A, ARL5B, ARL6, ARL6IP1,
ARL6IP4, ARL6IP5, ARL6IP6, ARLN, ARMC1, ARMC10, ARMC2, ARMC5, ARMC6, ARMC7, ARMCX1, ARMH1, ARMH3, ARMH4, ARNT, ARPC1A, ARPC1B, ARPC2, ARPC3, ARPC4, ARPC4-TTLL3, ARPC5, ARPC5L, ARPP19, ARRB1,
ARRB2, ARRDC1, ARRDC2, ARRDC3, ARRDC3-AS1, ARRDC4, ARSA, ARSD, ARSD-AS1, ARSF, ARSG, ARSI, ARSJ, ART3, ART4, ART5, ARV1, ARVCF, ARX, ASAH1, ASAP1, ASAP3, ASB1, ASB13, ASB16-AS1,
ASB6, ASB7, ASB8, ASCC1, ASCC2, ASCC3, ASF1A, ASF1B, ASGR1, ASH1L, ASH2L, ASIC1, ASIC3, ASL, ASNS, ASPA, ASPH, ASPHD1, ASPHD2, ASPM, ASPSCR1, ASRGL1, ASS1, ASTE1, ASTN2,
ASXL1, ASXL2, ATAD1, ATAD2, ATAD3A, ATAD3B, ATAD3C, ATAD5, ATAT1, ATE1, ATF1, ATF2, ATF3, ATF4, ATF5, ATF6, ATF6-DT, ATF6B, ATF7, ATF7-NPFF, ATF7IP, ATF7IP2, ATG10, ATG101, ATG12,
ATG13, ATG14, ATG16L1, ATG16L2, ATG2A, ATG3, ATG4A, ATG4B, ATG4C, ATG4D, ATG5, ATG7, ATG9A, ATIC, ATL1, ATL2, ATL3, ATM, ATN1, ATOH8, ATOSA, ATOSB, ATOX1, ATP10A, ATP10B,
ATP10D, ATP11B, ATP11C, ATP12A, ATP13A1, ATP13A2, ATP13A3, ATP13A4, ATP1A1, ATP1A1-AS1, ATP1A3, ATP1B1, ATP1B2, ATP1B3, ATP23, ATP2A1, ATP2A1-AS1, ATP2A2, ATP2B1, ATP2B4, ATP2C1, ATP5F1A, ATP5F1B, ATP5F1D, ATP5F1E,
ATP5IF1, ATP5MC1, ATP5MC2, ATP5ME, ATP5MF, ATP5MF-PTCD1, ATP5MG, ATP5MGP3, ATP5MJ, ATP5MK, ATP5PB, ATP5PD, ATP5PF, ATP5PO, ATP6AP1, ATP6AP1-DT, ATP6AP2, ATP6V0A1, ATP6V0A2, ATP6V0C, ATP6V0CP3, ATP6V0D1, ATP6V0D1-DT, ATP6V0E1, ATP6V0E2,
ATP6V0E2-AS1, ATP6V1A, ATP6V1B1-AS1, ATP6V1B2, ATP6V1C1, ATP6V1D, ATP6V1E1, ATP6V1E2, ATP6V1F, ATP6V1G1, ATP6V1G2, ATP6V1G2-DDX39B, ATP6V1H, ATP7A, ATP7B, ATP8B1, ATP8B2, ATP8B3, ATP9B, ATPAF1, ATPAF2, ATR, ATRAID, ATRN, ATXN1,
ATXN10, ATXN1L, ATXN2, ATXN2L, ATXN3, ATXN7, ATXN7L1, ATXN7L2, ATXN7L3, ATXN7L3-AS1, ATXN7L3B, AUH, AUNIP, AUP1, AURKA, AURKAIP1, AURKB, AVIL, AVL9, AVPI1, AWAT2, AXDND1, AXIN1, AXIN2, AXL,
AZGP1, AZGP1P1, AZGP1P2, AZI2, AZIN1, AZIN2, B2M, B3GALNT2, B3GALT6, B3GALT9, B3GAT3, B3GNT2, B3GNT4, B3GNT5, B4GALT1, B4GALT2, B4GALT3, B4GALT4, B4GALT5, B4GALT7, B4GAT1, B4GAT1-DT, B9D1, B9D2, BAALC,
BABAM1, BABAM2, BACC1, BACE1, BACE2, BACH2, BAD, BAG1, BAG2, BAG3, BAG4, BAG5, BAG6, BAHCC1, BAHD1, BAIAP2, BAIAP2-DT, BAIAP2L1, BAIAP2L2, BAIAP3, BAK1, BAMBI, BANF1, BANP, BAP1,
BARD1, BARHL1, BASP1, BATF2, BATF3, BAX, BAZ1A, BAZ1B, BAZ2A, BAZ2B, BBC3, BBIP1, BBLN, BBOF1, BBS1, BBS10, BBS12, BBS2, BBS4, BBS5, BBS7, BBS7-DT, BBS9, BBX, BCAM,
BCAN-AS2, BCAP29, BCAP31, BCAR1, BCAR3, BCAS2, BCAS3, BCAS4, BCAT1, BCAT2, BCDIN3D, BCDIN3D-AS1, BCKDHA, BCKDHB, BCKDK, BCL10, BCL2L1, BCL2L10, BCL2L11, BCL2L12, BCL2L13, BCL2L2, BCL2L2-PABPN1, BCL3, BCL6,
BCL6B, BCL7B, BCL9, BCL9L, BCLAF1, BCO2, BCORL1, BCR, BCRP8, BCS1L, BDH1, BDNF, BDNF-AS, BDP1, BECN1, BEGAIN, BEND3, BEND6, BET1, BET1L, BEX2, BEX3, BEX4, BFAR, BFSP1,
BHLHE40, BHLHE40-AS1, BICD1, BICD2, BICDL1, BICRA, BICRA-AS2, BICRAL, BID, BIK, BIN1, BIN3, BIRC3, BIRC5, BIRC6, BKGD, BLCAP, BLM, BLMH, BLOC1S1, BLOC1S2, BLOC1S3, BLOC1S4, BLOC1S5, BLOC1S5-TXNDC5,
BLOC1S6, BLTP1, BLTP2, BLTP3B, BLTP3B-DT, BLVRA, BLVRB, BMAL1, BMAL2, BMERB1, BMF, BMI1, BMP1, BMP2K, BMP2K-DT, BMP4, BMP6, BMPR1B, BMPR2, BMS1, BNC2-AS1, BNIP1, BNIP2, BNIP3L, BOC,
BOD1, BOD1L1, BOK, BOLA1, BOLA3, BOLA3-DT, BORA, BORCS5, BORCS7, BORCS8, BPGM, BPHL, BPIFB4, BPNT1, BPNT2, BRAF, BRAP, BRAT1, BRCA1, BRCA2, BRCC3, BRD10, BRD2, BRD3, BRD3OS,
BRD4, BRD8, BRD9, BRF1, BRF2, BRI3, BRI3BP, BRINP2, BRIP1, BRIX1, BRK1, BRME1, BRMS1, BRMS1L, BROX, BRPF1, BRPF3, BRSK1, BRSK2, BRWD1, BSCL2, BSDC1, BSG, BSN, BSN-DT,
BST1, BSX, BTAF1, BTBD1, BTBD10, BTBD19, BTBD2, BTBD3, BTBD6, BTBD7, BTBD8, BTD, BTF3L4, BTG2, BTG2-DT, BTG3, BTG3-AS1, BTK, BTN2A2, BTN2A3P, BTRC, BUB1, BUB1B, BUB3, BUD13,
BUD13-DT, BUD23, BUD31, BX284668.6, BX323046.1, BYSL, BZW1, BZW1-AS1, BZW2, C10orf143, C10orf53, C10orf88, C10orf95-AS1, C11orf24, C11orf58, C11orf65, C11orf68, C11orf71, C11orf91, C11orf97, C11orf98, C12orf43, C12orf57, C12orf60, C12orf75,
C12orf76, C14orf119, C14orf132, C14orf93, C15orf40, C15orf61, C16orf46, C16orf86, C16orf89, C17orf100, C17orf107, C17orf114, C17orf67, C17orf75, C18orf32, C18orf54, C19orf12, C19orf25, C19orf38, C19orf44, C19orf48P, C19orf53, C19orf73, C19orf81, C1D,
C1GALT1, C1GALT1C1, C1GALT1C1L, C1orf122, C1orf159, C1orf21, C1orf21-DT, C1orf216, C1orf220, C1orf35, C1orf50, C1orf52, C1orf53, C1orf54, C1orf56, C1orf74, C1QBP, C1QL1, C1QL4, C1QTNF1, C1QTNF6, C1RL, C1RL-AS1, C1S, C2,
C20orf96, C21orf58, C21orf91, C22orf39, C22orf46P, C2CD2, C2CD2L, C2CD3, C2CD4A, C2CD5, C2orf15, C2orf42, C2orf68, C2orf69, C2orf76, C2orf92, C3, C3orf18, C3orf38, C3orf52, C3orf62, C3orf80, C3orf86P, C3P1, C4orf33,
C4orf36, C4orf46, C5orf15, C5orf22, C5orf34, C5orf63, C6orf120, C6orf47, C6orf52, C6orf62, C6orf89, C7orf25, C7orf57, C8G, C8orf33, C8orf48, C8orf58, C8orf76, C8orf82, C8orf88, C9, C9orf163, C9orf40, C9orf43, C9orf72,
C9orf78, C9orf85, CA11, CA13, CA2, CA5B, CA5BP1, CA9, CAAP1, CAB39, CAB39L, CABCOCO1, CABIN1, CABLES2, CABP1-DT, CABYR, CACFD1, CACHD1, CACNA1A, CACNA1G, CACNA2D1, CACNA2D4, CACNB2, CACNB3, CACNG2,
CACTIN, CACTIN-AS1, CACUL1, CACYBP, CAD, CADM1, CADM2, CADM4, CADPS, CAGE1, CALCOCO1, CALCOCO2, CALD1, CALHM2, CALHM5, CALM1, CALM2, CALM3, CALML4, CALR, CALR3, CALU, CAMK1, CAMK2B, CAMK2D,
CAMK2G, CAMK2N1, CAMK2N2, CAMK4, CAMKK1, CAMKK2, CAMKMT, CAMLG, CAMP, CAMSAP1, CAMSAP2, CAMTA1, CAMTA2, CAND1, CANX, CAP1, CAP1P2, CAP2, CAPG, CAPN1, CAPN1-AS1, CAPN10, CAPN10-DT, CAPN12, CAPN15,
CAPN5, CAPN7, CAPNS1, CAPRIN2, CAPS, CAPS2, CAPSL, CAPSL-DT, CAPZA1, CAPZA2, CAPZB, CARD10, CARD14, CARD16, CARD19, CARD8, CARHSP1, CARHSP1-DT, CARM1, CARNMT1, CARS1, CARS2, CASC11, CASC2, CASC3,
CASD1, CASK, CASKIN2, CASP2, CASP3, CASP6, CASP7, CASP8AP2, CASP9, CAST, CASTOR1, CASZ1, CAT, CATIP-AS1, CATSPER2P1, CATSPERD, CATSPERE, CATSPERG, CAV1, CAV2, CAV2-DT, CAVIN2, CBFA2T2, CBFB, CBL,
CBLB, CBLL1, CBLN3, CBR1, CBR3, CBR3-AS1, CBR4, CBS, CBX1, CBX2, CBX3, CBX3P2, CBX4, CBX5, CBX7, CBX8, CC2D1A, CC2D1B, CC2D2A, CC2D2B, CCAR1, CCAR2, CCDC102B, CCDC106, CCDC107,
CCDC110, CCDC112, CCDC116, CCDC12, CCDC120, CCDC121, CCDC122, CCDC124, CCDC125, CCDC126, CCDC127, CCDC134, CCDC136, CCDC137, CCDC14, CCDC142, CCDC144CP, CCDC146, CCDC148, CCDC15, CCDC150, CCDC157, CCDC159, CCDC162P, CCDC163,
CCDC167, CCDC169, CCDC169-SOHLH2, CCDC170, CCDC171, CCDC174, CCDC18, CCDC180, CCDC186, CCDC191, CCDC196, CCDC22, CCDC24, CCDC28A, CCDC28A-AS1, CCDC3, CCDC30, CCDC32, CCDC33, CCDC34, CCDC39-AS1, CCDC40, CCDC42, CCDC47, CCDC50,
CCDC51, CCDC57, CCDC59, CCDC6, CCDC61, CCDC66, CCDC71, CCDC71L, CCDC74A, CCDC74B, CCDC77, CCDC78, CCDC8, CCDC80, CCDC82, CCDC83, CCDC85A, CCDC85B, CCDC85C, CCDC86, CCDC87, CCDC88A, CCDC88B, CCDC89, CCDC9,
CCDC90B, CCDC91, CCDC92B, CCDC97, CCDC9B, CCHCR1, CCL2, CCL20, CCM2, CCM2L, CCN1, CCN2, CCN5, CCNA2, CCNB1, CCNB1IP1, CCNB2, CCNC, CCND1, CCND2, CCND3, CCNDBP1, CCNE1, CCNE2, CCNF,
CCNG1, CCNG2, CCNH, CCNI, CCNJ, CCNK, CCNL1, CCNL2, CCNO-DT, CCNQ, CCNT1, CCNT2, CCNY, CCNYL1, CCP110, CCPG1, CCS, CCSAP, CCSER2, CCT2, CCT3, CCT4, CCT5, CCT6A, CCT6B,
CCT6P1, CCT6P3, CCT7, CCT8, CCZ1, CCZ1B, CCZ1P1, CD101-AS1, CD109, CD109-AS1, CD151, CD19, CD27-AS1, CD274, CD276, CD2BP2, CD300LG, CD320, CD34, CD36, CD37, CD40, CD44, CD46, CD46P1,
CD55, CD58, CD59, CD63, CD79B, CD81, CD81-AS1, CD82, CD8A, CD9, CD99, CD99P1, CDA, CDADC1, CDAN1, CDC123, CDC14A, CDC14B, CDC16, CDC20, CDC20-DT, CDC20B, CDC23, CDC25A, CDC25B,
CDC25C, CDC26, CDC27, CDC37, CDC37L1, CDC37L1-DT, CDC40, CDC42, CDC42BPA, CDC42BPB, CDC42EP1, CDC42EP4, CDC42EP5, CDC42SE1, CDC42SE2, CDC45, CDC50A, CDC6, CDC7, CDC73, CDCA2, CDCA3, CDCA4, CDCA5, CDCA7,
CDCA8, CDCP2, CDH11, CDH12, CDH13-AS2, CDH15, CDH18, CDH2, CDH23, CDH24, CDHR1, CDHR2, CDHR4, CDIP1, CDIPT, CDIPTOSP, CDK1, CDK10, CDK11A, CDK11B, CDK12, CDK13, CDK14, CDK16, CDK17,
CDK19, CDK2, CDK20, CDK2AP2, CDK4, CDK5, CDK5R1, CDK5R2, CDK5RAP1, CDK5RAP2, CDK5RAP3, CDK6, CDK7, CDK8, CDK9, CDKL1, CDKL2, CDKL3, CDKL4, CDKL5, CDKN1A, CDKN1B, CDKN1C, CDKN2AIP, CDKN2B,
CDKN2C, CDKN2D, CDKN3, CDNF, CDON, CDPF1, CDR2, CDR2-DT, CDR2L, CDRT4, CDS1, CDS2, CDT1, CDV3, CDYL, CDYL-AS1, CDYL2, CEBPA, CEBPA-DT, CEBPB, CEBPD, CEBPG, CEBPZ, CEBPZOS, CECR2,
CELF1, CELF3, CELF6, CELSR2, CELSR3, CEMIP, CEMIP2, CEMP1, CENATAC, CEND1, CENPA, CENPBD1P, CENPC, CENPE, CENPF, CENPH, CENPI, CENPK, CENPL, CENPM, CENPN, CENPO, CENPQ, CENPS, CENPS-CORT,
CENPT, CENPU, CENPW, CENPX, CEP104, CEP112, CEP120, CEP126, CEP128, CEP131, CEP15, CEP152, CEP162, CEP164, CEP170, CEP19, CEP192, CEP20, CEP250, CEP290, CEP295, CEP41, CEP43, CEP44, CEP55,
CEP57, CEP57L1, CEP63, CEP68, CEP70, CEP72, CEP76, CEP78, CEP83, CEP83-DT, CEP85, CEP85L, CEP89, CEP95, CERCAM, CERK, CERS2, CERS4, CERS5, CERS6, CERT1, CES1, CES2, CES4A, CES5A,
CETN2, CETN3, CETN3-AS1, CETP, CFAP119, CFAP144, CFAP161, CFAP184, CFAP20, CFAP20DC, CFAP210, CFAP221, CFAP263, CFAP298, CFAP298-TCP10L, CFAP299, CFAP300, CFAP36, CFAP410, CFAP418, CFAP43, CFAP44, CFAP52, CFAP53, CFAP54,
CFAP57, CFAP58, CFAP58-DT, CFAP61, CFAP65, CFAP65-AS1, CFAP68, CFAP69, CFAP73, CFAP91, CFAP92, CFAP96, CFAP97, CFAP99, CFB, CFD, CFDP1, CFL1, CFL1P1, CFL2, CFLAR, CGB7, CGGBP1, CGN, CGRRF1,
CHAC1, CHAC2, CHAD, CHAF1A, CHAF1B, CHAMP1, CHCHD1, CHCHD10, CHCHD2, CHCHD3, CHCHD5, CHCHD6, CHCHD7, CHCT1, CHD1, CHD1L, CHD2, CHD3, CHD4, CHD6, CHD8, CHD9, CHD9NB, CHDH, CHEK2,
CHERP, CHFR, CHIC1, CHIC2, CHID1, CHIT1, CHKA, CHKB, CHKB-CPT1B, CHKB-DT, CHLSN, CHM, CHML, CHMP1A, CHMP1B, CHMP2A, CHMP3, CHMP4A, CHMP4B, CHMP5, CHMP7, CHN1, CHORDC1, CHP1, CHPF,
CHPF2, CHRAC1, CHRDL1, CHRNA4, CHRNA5, CHRNB1, CHRNB2, CHRND, CHROMR, CHST1, CHST10, CHST12, CHST14, CHST3, CHST7, CHST8, CHSY1, CHSY3, CHTF18, CHTF8, CHTOP, CHUK, CHURC1, CHURC1-FNTB, CIAO1,
CIAO2B, CIAO3, CIAPIN1, CIART, CIB1, CIB2, CIB4, CIC, CIDEA, CIDEC, CIDECP1, CILP, CILP2, CIMAP3, CIMIP5, CIMIP6, CINP, CIP2A, CIPC, CIRBP, CIRSR, CISD1, CISD2, CISD3, CISH,
CIT, CITED1, CITED2, CITED4, CIZ1, CKAP2, CKAP2-DT, CKAP2L, CKAP4, CKAP5, CKB, CKMT2, CKMT2-AS1, CKS1B, CKS2, CLASP1, CLASRP, CLBA1, CLCC1, CLCF1, CLCN3, CLCN6, CLCN7, CLCNKA, CLCNKB,
CLDN1, CLDN12, CLDN16, CLDN23, CLDN5, CLDN6, CLDN7, CLDND1, CLDND1-AS1, CLDND2, CLEC11A, CLEC16A, CLEC3B, CLEC4OP, CLGN, CLHC1, CLIC1, CLIC4, CLIP2, CLIP3, CLK1, CLK2, CLK3, CLMB, CLN3,
CLN6, CLN8, CLN8-AS1, CLNS1A, CLOCK, CLP1, CLPB, CLPP, CLPTM1, CLPX, CLSPN, CLSTN3, CLTA, CLTB, CLTC, CLTCL1, CLU, CLUH, CLUHP3, CLXN, CLYBL, CMC2, CMC4, CMIP, CMPK1,
CMTM3, CMTM4, CMTM6, CMTM7, CMTM8, CMTR1, CMTR2, CMYA5, CNBD2, CNBP, CNDP2, CNEP1R1, CNGA1, CNGA3, CNGA4, CNIH2, CNIH3, CNIH4, CNKSR3, CNN1, CNN2, CNN3, CNNM2, CNNM3, CNNM4,
CNOT1, CNOT10, CNOT11, CNOT12, CNOT3, CNOT4, CNOT6, CNOT6L, CNOT7, CNOT8, CNOT9, CNP, CNPPD1, CNPY2, CNPY4, CNR1, CNTD1, CNTFR, CNTN1, CNTN2, CNTNAP2, CNTNAP5, CNTNAP5-DT, CNTRL, CNTROB,
COA3, COA4, COA5, COA6, COA6-AS1, COA7, COA8, COASY, COBL, COG1, COG2, COG3, COG5, COG6, COG7, COG8, COIL, COL11A1, COL12A1, COL14A1, COL15A1, COL16A1, COL18A1, COL1A1, COL21A1,
COL24A1, COL27A1, COL3A1, COL4A2, COL4A2-AS1, COL4A3, COL4A4, COL4A5, COL4A6, COL5A1, COL5A2, COL5A3, COL6A1, COL6A3, COL6A4P1, COL8A1, COL9A3, COLGALT1, COLQ, COMMD1, COMMD2, COMMD3, COMMD3-BMI1, COMMD4, COMMD5,
COMMD6, COMMD8, COMMD9, COMT, COMTD1, COP1, COPA, COPB1, COPB2-DT, COPE, COPG2, COPRS, COPS2, COPS3, COPS4, COPS5, COPS6, COPS7A, COPS7B, COPS8, COPS8-DT, COPZ1, COQ10A, COQ10B, COQ2,
COQ4, COQ6, COQ7, COQ7-DT, COQ8A, COQ8B, COQ9, CORO1A, CORO1B, CORO1C, CORO2A, CORO2B, CORO6, CORO7, CORO7-PAM16, COSMOC, COTL1, COX10, COX10-DT, COX11, COX14, COX15, COX16, COX17, COX18,
COX19, COX20, COX5A, COX5B, COX6A1, COX6B1, COX6B2, COX6CP7, COX7A2, COX7A2L, COX7B, COX7C, COX8A, COXFA4, COXFA4L2, CP, CPAMD8, CPAP, CPB1, CPB2-AS1, CPD, CPE, CPEB1, CPEB2, CPEB2-DT,
CPEB3, CPEB4, CPED1, CPLANE1, CPLANE2, CPLX2, CPNE1, CPNE3, CPNE5, CPNE8, CPOX, CPPED1, CPQ, CPS1, CPSF1, CPSF2, CPSF3, CPSF4, CPSF4L, CPSF6, CPSF7, CPT1C, CPT2, CPTP, CR1L,
CRACR2A, CRACR2B, CRAMP1, CRAT, CRBN, CRCP, CREB1, CREB3, CREB3L1, CREB3L2, CREB3L3, CREB3L4, CREB5, CREBBP, CREBL2, CREBRF, CREBZF, CREG1, CREG2, CRELD1, CRELD2, CREM, CRIM1, CRIM1-DT, CRIP2,
CRIPT, CRISPLD2, CRK, CRKL, CRLF3, CRLS1, CRNKL1, CROCCP2, CROCCP3, CROT, CRTAP, CRTC1, CRTC2, CRTC3, CRTC3-AS1, CRY1, CRY2, CRYAB, CRYBG1, CRYBG2, CRYM, CRYZ, CRYZL1, CRYZL2P, CS,
CSAD, CSDE1, CSE1L, CSE1L-DT, CSF1, CSGALNACT2, CSGALNACT2-DT, CSK, CSKMT, CSMD3, CSNK1A1, CSNK1D, CSNK1E, CSNK1G1, CSNK1G2, CSNK1G3, CSNK2A1, CSNK2A2, CSNK2B, CSPG4, CSPP1, CSRNP2, CSRNP3, CSRP1, CSRP1-AS1,
CSRP2, CST3, CSTA, CSTB, CSTF1, CSTF2, CSTF2T, CSTF3, CSTF3-DT, CSTPP1, CT70, CTB-30L5.1, CTBP2, CTBS, CTC1, CTCF, CTDNEP1, CTDP1, CTDP1-DT, CTDSP1, CTDSP2, CTDSPL2, CTF1, CTH, CTHRC1,
CTIF, CTNNA1, CTNNA1-AS1, CTNNAL1, CTNNB1, CTNNBIP1, CTNNBL1, CTNND1, CTNS, CTPS1, CTR9, CTSA, CTSB, CTSC, CTSD, CTSF, CTSH, CTSL, CTSO, CTSV, CTTN, CTTNBP2NL, CTXN2, CUEDC1, CUEDC2
